Factor: GLIS2 (GLIS family zinc finger 2) (part 2 of 3)
Species: Homo sapiens
Database: GTRD 20.06
Method: at least one ChIP-seq meta-cluster of the factor in the promoter, -1000 to +100 bp from the transcription start site

Bound genes, continued:
ENSG00000259784, ENSG00000259788, ENSG00000259863, ENSG00000259943, ENSG00000260093, ENSG00000260101, ENSG00000260148, ENSG00000260173, ENSG00000260233, ENSG00000260274, ENSG00000260342, ENSG00000260352, ENSG00000260469, ENSG00000260493, ENSG00000260519, ENSG00000260526, ENSG00000260565, ENSG00000260641, ENSG00000260702, ENSG00000260729, ENSG00000260774, ENSG00000260778, ENSG00000260806, ENSG00000260874, ENSG00000260899,
ENSG00000261002, ENSG00000261067, ENSG00000261071, ENSG00000261202, ENSG00000261416, ENSG00000261420, ENSG00000261423, ENSG00000261427, ENSG00000261717, ENSG00000262099, ENSG00000262481, ENSG00000262539, ENSG00000262879, ENSG00000263212, ENSG00000264070, ENSG00000264148, ENSG00000264538, ENSG00000264589, ENSG00000264668, ENSG00000264772, ENSG00000265008, ENSG00000265028, ENSG00000265257, ENSG00000265342, ENSG00000265451,
ENSG00000266149, ENSG00000266473, ENSG00000266575, ENSG00000266824, ENSG00000266929, ENSG00000266969, ENSG00000267001, ENSG00000267002, ENSG00000267120, ENSG00000267147, ENSG00000267228, ENSG00000267239, ENSG00000267282, ENSG00000267416, ENSG00000267475, ENSG00000267519, ENSG00000267598, ENSG00000267676, ENSG00000267737, ENSG00000267750, ENSG00000267751, ENSG00000268083, ENSG00000268643, ENSG00000268790, ENSG00000268858,
ENSG00000269303, ENSG00000269533, ENSG00000269646, ENSG00000269961, ENSG00000270249, ENSG00000270607, ENSG00000270982, ENSG00000271099, ENSG00000271109, ENSG00000271119, ENSG00000271192, ENSG00000271200, ENSG00000271335, ENSG00000271443, ENSG00000271576, ENSG00000271784, ENSG00000271853, ENSG00000271888, ENSG00000271918, ENSG00000271949, ENSG00000271991, ENSG00000272081, ENSG00000272086, ENSG00000272139, ENSG00000272145,
ENSG00000272146, ENSG00000272195, ENSG00000272205, ENSG00000272259, ENSG00000272269, ENSG00000272410, ENSG00000272459, ENSG00000272502, ENSG00000272525, ENSG00000272562, ENSG00000272645, ENSG00000272647, ENSG00000272663, ENSG00000272677, ENSG00000272692, ENSG00000272721, ENSG00000272752, ENSG00000272801, ENSG00000272869, ENSG00000272888, ENSG00000272896, ENSG00000272931, ENSG00000273015, ENSG00000273025, ENSG00000273062,
ENSG00000273189, ENSG00000273249, ENSG00000273341, ENSG00000273433, ENSG00000273537, ENSG00000273571, ENSG00000273596, ENSG00000273674, ENSG00000273677, ENSG00000273998, ENSG00000274259, ENSG00000274322, ENSG00000274430, ENSG00000274760, ENSG00000274775, ENSG00000274798, ENSG00000274922, ENSG00000275069, ENSG00000275198, ENSG00000275559, ENSG00000275589, ENSG00000275630, ENSG00000275646, ENSG00000275948, ENSG00000276089,
ENSG00000276229, ENSG00000276386, ENSG00000276496, ENSG00000276528, ENSG00000276609, ENSG00000276771, ENSG00000276784, ENSG00000277108, ENSG00000277444, ENSG00000277460, ENSG00000277496, ENSG00000277502, ENSG00000277511, ENSG00000277782, ENSG00000277809, ENSG00000277830, ENSG00000277966, ENSG00000278013, ENSG00000278020, ENSG00000278324, ENSG00000278334, ENSG00000278404, ENSG00000278822, ENSG00000278952, ENSG00000278966,
ENSG00000278982, ENSG00000279069, ENSG00000279093, ENSG00000279136, ENSG00000279174, ENSG00000279212, ENSG00000279227, ENSG00000279362, ENSG00000279393, ENSG00000279422, ENSG00000279446, ENSG00000279631, ENSG00000279692, ENSG00000279753, ENSG00000279799, ENSG00000279901, ENSG00000279925, ENSG00000280040, ENSG00000280194, ENSG00000280303, ENSG00000280331, ENSG00000280351, ENSG00000280440, ENSG00000280530, ENSG00000280607,
ENSG00000282682, ENSG00000282933, ENSG00000282996, ENSG00000283151, ENSG00000283189, ENSG00000283208, ENSG00000283263, ENSG00000283299, ENSG00000283563, ENSG00000283580, ENSG00000283590, ENTPD1-AS1, ENTPD2, ENTPD6, ENTPD8, ENTREP2, EOGT, EP300-AS1, EP400P1, EPAS1, EPB41, EPB41L1, EPB41L3, EPB41L4A, EPB41L4A-DT,
EPC1, EPDR1, EPHA10, EPHA2, EPHA5, EPHA5-AS1, EPHB4, EPM2A, EPN1, EPOR, EPS15-AS1, EPS8, EPS8L1, EPSTI1, ERBB2, ERBIN, ERC1, ERC2, ERCC1, ERCC3, ERCC5, ERCC6, ERF, ERGIC1, ERGIC3,
ERI2, ERICH1, ERLEC1, ERO1A, ERRFI1, ESCO1, ESD, ESPN, ESR2, ESRP1, ESRRB, ESYT1, ETF1, ETFA, ETFBKMT, ETFRF1, ETHE1, ETNK2, ETV1, ETV4, ETV5, ETV6, EVA1B, EVA1C, EVI5L,
EVL, EWSAT1, EWSR1, EXD1, EXD2, EXOC4, EXOC7, EXOC8, EXOG, EXOSC1, EXOSC9, EXT1, EXTL2, EXTL3-AS1, EYA1, EZH2, EZR, F8, FAABTP, FAAH, FAAP20, FAAP24, FABP5P3, FADD, FADS1,
FADS2, FADS3, FAF1, FAHD1, FAIM, FAM111A, FAM111A-DT, FAM117A, FAM120B, FAM120C, FAM124A, FAM131B-AS2, FAM13C, FAM149A, FAM149B1, FAM161A, FAM167A, FAM168A, FAM169BP, FAM171A1, FAM174B, FAM174C, FAM193A, FAM193B, FAM204A,
FAM20A, FAM20B, FAM20C, FAM218A, FAM219B, FAM221A, FAM221B, FAM222A, FAM222B, FAM227A, FAM227B, FAM241B, FAM3A, FAM50A, FAM53B, FAM66C, FAM76A, FAM76B, FAM78B, FAM81A, FAM86B1, FAM86B3P, FAM86C2P, FAM86DP, FAM86FP,
FAM86GP, FAM86HP, FAM86JP, FAM86KP, FAM86MP, FAM89A, FANCA, FANCB, FANCI, FANK1, FAR1, FARP2, FARS2, FARSB, FAS, FASTK, FASTKD3, FAT4, FBF1, FBH1, FBRS, FBRSL1, FBXL12, FBXL14, FBXL16,
FBXL17, FBXL19, FBXL3, FBXL5, FBXL6, FBXO2, FBXO24, FBXO31, FBXO33, FBXO34, FBXO34-AS1, FBXO36, FBXO38, FBXO41, FBXO44, FBXO46, FBXO48, FBXO5, FBXO7, FBXO9, FBXW2, FBXW4, FBXW7, FBXW8, FCHO2,
FCSK, FDX1, FEM1B, FEN1, FER, FES, FEZF1-AS1, FGD3, FGF1, FGF13, FGF13-AS1, FGF2, FGFR1, FGFR1OP2, FGFR4, FHIP2B, FHIT, FHL1P1, FHOD1, FIBCD1, FIGN, FIGNL1, FIGNL2-DT, FIP1L1, FIS1,
FJX1, FKBP10, FKBP15, FKBP1A, FKBP3, FKBP4, FKBP7, FKBP8, FKBP9, FKBPL, FLAD1, FLI1, FLJ13224, FLNA, FLT1, FLT3LG, FLT4, FLYWCH2, FMN1, FMNL2, FMNL3, FMR1-AS1, FNBP1, FNDC3A, FNDC3B,
FNDC4, FNIP2, FNTA, FOSL1, FOSL2, FOXA1, FOXC1, FOXJ2, FOXN2, FOXN3, FOXO1, FOXO3, FOXP2, FOXP4, FOXQ1, FOXRED1, FPGS, FRAT1, FREM1, FRMD3, FRMD5, FRMD6, FRS3, FSAF1, FSIP2,
FSTL3, FTCDNL1, FTX, FUBP1, FUNDC1, FUNDC2, FURIN, FUS, FUZ, FXR1, FXR2, FXYD2, FXYD7, FYCO1, FYN, FYRD1, FYTTD1, FZD1, FZD2, FZD4, FZD4-DT, FZD7, FZD8, FZD9, G0S2,
GAA, GABARAP, GABARAPL1, GABBR1, GABBR2, GAD2, GADD45A, GADL1, GAL3ST4, GALE, GALK2, GALNT1, GALNT11, GALNT13, GALNT14, GALNT18, GALNT2, GALNT3, GALNT6, GALNT7-DT, GALNT8, GALR1, GALT, GANC, GAPDH,
GAR1, GAR1-DT, GAREM1, GARNL3, GARRE1, GAS2L1, GAS5, GAS7, GASK1A, GATA2, GATA4, GATA6, GATA6-AS1, GATAD2A, GATAD2B, GATD1-DT, GAU1, GBA1LP, GBA2, GBX1, GBX2, GBX2-AS1, GCA, GCFC2, GCGR,
GCH1, GCHFR, GCLC, GCLM, GCOM1, GCSH, GDAP1L1, GDE1, GDF15, GDF5, GDF6, GDF9, GDI1, GDPD5, GDPGP1, GEMIN4, GEMIN8, GEN1, GFI1B, GFOD1, GFOD3P, GFUS, GGA3, GGACT, GGN,
GGPS1, GGT1, GGT7, GGTA1, GHITM, GID4, GID8, GINS1, GINS3, GINS4, GIPC2, GJA3, GJC1, GLB1, GLB1L3, GLCCI1, GLE1, GLI3, GLIS3, GLOD4, GLRX5, GLT8D2, GLUD1, GLUD1P2, GLUL,
GMEB2, GMIP, GNA13, GNAI1, GNAI3, GNAL, GNAO1, GNAO1-DT, GNAQ, GNAS, GNAS-AS1, GNB2, GNE, GNG12, GNG3, GNG5, GNG8, GNGT1, GOLGA8B, GON7, GORASP2, GPAA1, GPALPP1, GPAT3, GPATCH11,
GPBP1, GPC2, GPC3, GPC4, GPCPD1, GPD1, GPD2, GPER1, GPHN, GPHRA, GPHRB, GPKOW, GPM6A, GPN2, GPN3, GPR12, GPR137B, GPR146, GPR155, GPR157, GPR160, GPR176, GPR176-DT, GPR180, GPR199P,
GPR20, GPR68, GPR83, GPRC5A, GPRC5C, GPRIN1, GPSM3, GPT2, GRAMD1A, GRAMD1B, GRB10, GRB2, GRHL1, GRHPR, GRIK4, GRIN3B, GRK3, GRK3-AS1, GRK4, GRK5, GRK6, GRN, GRPEL2, GRSF1, GSAP,
GSG1L, GSK3A, GSN, GSPT1, GSR, GSS, GSTCD, GSTO2, GSTZ1, GTF2A1, GTF2A1-AS1, GTF2E1, GTF2E2, GTF2F1, GTF2H1, GTF2H3, GTF2IP12, GTF2IP4, GTF3C1, GTF3C2, GTF3C2-AS2, GTF3C5, GTPBP1, GTPBP2, GUCY1A2,
GUCY1B1, GUK1, GUSBP11, GXYLT1, GYS1, H1-0, H1-2, H1-3, H1-9P, H2AX, H2AZ1, H2BC6, H3-3A, H3-3B, H4C1, HACE1, HADH, HAGH, HAGLR, HAP1, HAPLN1, HAPSTR1, HAR1B, HAS2-AS1, HAS3,
HAT1, HAUS2, HAUS4, HAUS5, HAUS5-DT, HAUS8, HBM, HBP1, HBS1L, HCFC1R1, HCFC2, HCG18, HCG25, HDAC1, HDAC11, HDAC11-AS1, HDAC2, HDAC5, HDAC7, HDAC9, HDDC2, HDGFL2, HDGFL3, HDHD2, HDHD5-AS1,
HDLBP, HEATR5A, HEATR5A-DT, HEATR5B, HECA, HECTD4, HECW2, HECW2-AS1, HEG1, HELLS, HELZ, HEMK1, HERC3, HERC4, HERC6, HES1, HES2, HES4, HES6, HEXA, HEXA-AS1, HEXB, HEXIM1, HEY1, HEY2,
HEY2-AS1, HEYL, HGH1, HGSNAT, HIC1, HIF1A-AS3, HIF1AN, HIGD2B, HINT3, HIP1, HIP1R, HIPK2, HIRA, HIRIP3, HIVEP1, HIVEP3, HJV, HLA-DMA, HLA-DPA1, HLA-DPB1, HLA-L, HLTF, HLX, HLX-AS1, HMCES,
HMCN1, HMG20A, HMGA1, HMGB1, HMGB2, HMGB3P22, HMGCL, HMGCLL1, HMGCR, HMGN1, HMGN2, HMGN3, HMGN3-AS1, HMGXB3, HMMR, HMSD, HMX1, HMX3, HNRNPA0, HNRNPD, HNRNPDL, HNRNPH3, HNRNPL, HNRNPLL, HNRNPM,
HNRNPR, HNRNPU, HOMER2, HOMEZ, HOOK2, HOOK3, HOTAIR, HOTAIRM1, HOXA-AS3, HOXA10, HOXA10-AS, HOXA11, HOXA11-AS, HOXA13, HOXA3, HOXA4, HOXA7, HOXA9, HOXB-AS3, HOXB3, HOXB5, HOXB6, HOXB9, HOXC4, HOXD1,
HOXD10, HOXD3, HOXD8, HPGD, HPS4, HPS5, HPSE, HPSE2, HRAS, HRCT1, HRH2, HRH3, HRK, HS1BP3, HS3ST3B1, HS3ST5, HS6ST1, HS6ST3, HSD11B1-AS1, HSD11B1L, HSD17B1-AS1, HSD17B11, HSD17B12, HSD17B14, HSD17B7,
HSD17B8, HSD3B7, HSF1, HSF2, HSP90AA1, HSP90B1, HSPA14, HSPA5, HSPA5-DT, HSPA6, HSPA9, HSPB6, HSPB9, HSPE1, HTATSF1, HTD2, HTR1B, HTR3A, HTR5A, HTT, HTT-AS, HUNK, HYPK, ID1, ID2,
ID2-AS1, ID4, IDH1, IDH1-AS1, IDI1, IDUA, IER3IP1, IFI27L1, IFI27L2, IFI30, IFI35, IFITM2, IFITM3, IFNAR1, IFNGR2, IFNLR1, IFRD1, IFT140, IFT20, IFT25, IFT46, IFT54, IFT74-AS1, IFT88, IGBP1,
IGDCC3, IGDCC4, IGF1R, IGF2BP3, IGF2R, IGFL4, IGSF11, IGSF9B, IHH, IKBKB, IKBKB-DT, IKBKG, IKZF2, IL10RA, IL11RA, IL12A-AS1, IL13RA1, IL15RA, IL17RB, IL17RC, IL1RAP, IL20RA, IL23A, IL32, IL4I1,
IL4R, IL5, ILDR1, ILDR2, ILF2, ILF3, ILF3-DT, ILKAP, IMMP1L, IMMP2L, IMMT, IMP3, IMPACT, IMPDH1, INA, INAFM1, INAFM2, INCA1, ING1, ING2, ING2-DT, ING3, ING4, INHA, INHBE,
INIP, INKA2, INO80, INO80C, INO80E, INPP5J, INPP5K, INPPL1, INSIG1, INSIG2, INSM1, INSYN1, INTS1, INTS10, INTS11, INTS12, INTS13, INTS14, INTS3, INTS4, INTS6, INTS6-AS1, INTU, IPO11, IPO13,
IPO4, IPO8, IQCC, IQCH-AS1, IQCN, IQGAP2, IQSEC2, IRAG1-AS1, IRAK1, IREB2, IRF2BPL, IRF3, IRF8, IRS1, IRS2, IRX5, ISCA1, ISCA2, ISG15, ISG20, ISG20L2, ISL1, ISL2, ISLR2, ISM1,
ISM2, ISOC2, IST1, ISYNA1, ITFG2-AS1, ITGA1, ITGA2B, ITGA3, ITGA5, ITGA7, ITGA9-AS1, ITGAV, ITGB1, ITGB1-DT, ITGB1BP1, ITGB3BP, ITM2C, ITPA, ITPK1, ITPKA, ITPKC, ITPR3, ITPRIPL2, ITSN2, IZUMO4,
JADE1, JAG1, JAK2, JAKMIP1, JAKMIP2, JARID2, JARID2-AS1, JAZF1, JDP2, JKAMP, JMJD8, JPH1, JPT1, JPT2, JPX, JUN, JUND, KANK1, KANK2, KANK3, KANSL1, KANSL1-AS1, KANSL1L, KANSL2, KANSL3,
KAT2A, KAT2B, KAT8, KATNAL1, KATNAL2, KAZALD1, KAZALD1-DT, KBTBD2, KBTBD6, KBTBD6-DT, KBTBD7, KBTBD8, KCNA3, KCNA6, KCNA6-AS1, KCNAB2, KCNB1, KCNB2, KCNC1, KCNC4-DT, KCND2, KCNH1, KCNH3, KCNH8, KCNIP2,
KCNJ10, KCNJ11, KCNJ2, KCNJ5-AS1, KCNK1, KCNK12, KCNK9, KCNMA1, KCNN1, KCNQ1, KCNQ4, KCNS3, KCTD11, KCTD13, KCTD14, KCTD15, KCTD5, KCTD6, KCTD9, KDELR3, KDM1B, KDM2B, KDM3B, KDM4B, KDM4C,
KDM6A, KDM7A, KDSR, KGD4, KHDC1, KHDC4, KHDRBS3, KHK, KHSRP, KIAA0040, KIAA0232, KIAA0513, KIAA0586, KIAA0930, KIAA1217, KIAA1328, KIAA1586, KIAA1755, KIAA1958, KIF11, KIF12, KIF13A, KIF14, KIF18A, KIF1B,
KIF21A, KIF26A, KIF27, KIF2A, KIF3A, KIF3C, KIF7, KIFC2, KIRREL1, KITLG, KLC2, KLF13, KLF14, KLF4, KLF7, KLHDC1, KLHDC10, KLHDC2, KLHDC9, KLHL11, KLHL17, KLHL21, KLHL27, KLHL28, KLHL36,
KLHL9, KLRG1, KMT2B, KMT2C, KMT2D, KMT2E, KMT5A, KMT5B, KPNA2, KPNA4, KPNB1, KPNB1-DT, KRABD3, KRAS, KRI1, KRIT1, KRT18, KRT7, KRT7-AS, KRT8, KRTCAP2, KRTDAP, L2HGDH, L3HYPDH, L3MBTL3,
L3MBTL4, LACTB, LAGE3, LAMA3, LAMB1, LAMC1, LAMP1, LAMTOR1, LAMTOR2, LAMTOR5, LAMTOR5-AS1, LARGE2, LARP1, LARP1B, LARP4B, LARP4B-DT, LARP6, LARS1, LBHD1, LBR, LCMT2, LCOR, LCORL, LDAF1, LDHA,
LDHC, LDLRAD4, LEF1-AS1, LEKR1, LEMD1, LEMD2, LEMD3, LENG9, LEPROTL1, LGALS3BP, LGALSL, LGI3, LGI4, LGR4, LHB, LHX4, LHX6, LHX9, LIAS, LIF, LIF-AS2, LIFR, LIG4, LIMCH1, LIMD1,
LIMD2, LIMK1, LIMS1, LIMS2, LIN28B-AS1, LIN37, LIN54, LIN9, LINC00229, LINC00303, LINC00339, LINC00466, LINC00473, LINC00574, LINC00620, LINC00662, LINC00665, LINC00682, LINC00881, LINC00886, LINC00908, LINC00957, LINC01003, LINC01089, LINC01128,
LINC01145, LINC01152, LINC01198, LINC01227, LINC01271, LINC01273, LINC01336, LINC01359, LINC01409, LINC01547, LINC01586, LINC01703, LINC01730, LINC01770, LINC01775, LINC01778, LINC01833, LINC01864, LINC01902, LINC01970, LINC02018, LINC02029, LINC02043, LINC02166, LINC02210,
LINC02210-CRHR1, LINC02236, LINC02288, LINC02361, LINC02381, LINC02454, LINC02482, LINC02593, LINC02609, LINC02614, LINC02709, LINC02722, LINC02730, LINC02774, LINC02777, LINC02798, LINC02901, LINC02980, LINC02987, LINC03014, LINC03015, LINC03034, LINC03143, LINC03146, LINC03234,
LINGO1, LINS1, LIPA, LITAF, LITATS1, LIX1L-AS1, LLGL2, LLPH, LLPH-DT, LMAN2L, LMBRD2, LMCD1, LMF1, LMF2, LMLN, LMNA, LMNB1, LMNB1-DT, LMNB2, LMNTD1, LMNTD2, LMO4, LMO7, LMO7-AS1, LMTK3,
LMX1B-DT, LNC-LBCS, LNCATV, LNPK, LOC100129434, LOC100130612, LOC100287808, LOC100288637, LOC100422399, LOC100507053, LOC100996660, LOC101926907, LOC101927572, LOC101928782, LOC101929270, LOC101929536, LOC101929566, LOC101929609, LOC101929657, LOC102724087, LOC105274304, LOC105369728, LOC105369908, LOC105370024, LOC105370047,
LOC105370103, LOC105370792, LOC105370947, LOC105371430, LOC105372705, LOC105372969, LOC105374796, LOC105378482, LOC107985532, LOC107986277, LOC112268270, LOC124900217, LOC124900275, LOC124900339, LOC124900430, LOC124901355, LOC124901405, LOC124902108, LOC124902453, LOC124903629, LOC124903852, LOC124903931, LOC124904048, LOC124904411, LOC124904890,
LOC124904917, LOC124906712, LOC124907725, LOC388282, LOC401442, LONRF1, LPAR3, LPCAT1, LPCAT3, LPIN2, LRAT, LRBA, LRCH3, LRCH4, LRFN4, LRIF1, LRIG1, LRIG2-DT, LRIG3, LRP10, LRP11, LRP2, LRP3, LRP6, LRR1,
LRRC15, LRRC27, LRRC3, LRRC34, LRRC4, LRRC42, LRRC46, LRRC47, LRRC49, LRRC52, LRRC57, LRRC75B, LRRC8B, LRRC8C, LRRC8C-DT, LRRC8D, LRRC8E, LRRCC1, LRRD1, LRRFIP2, LRRN2, LRWD1, LSM1, LSM14B, LSM2,
LSM3, LSM8, LSS, LTBP1, LTBP2, LTBP3, LTBP4, LTK, LUC7L3, LURAP1, LY6G6D, LY6K, LYAR, LYNX1, LYPD5, LYPLA2, LYPLAL1, LYPLAL1-DT, LYRM1, LYRM2, LYRM4, LYRM7, LYSET, LYST, LZTR1,
LZTS2, LZTS3, MACF1, MACIR, MACO1, MAD1L1, MAD2L1BP, MADCAM1, MADD, MAEA, MAEL, MAF, MAFA, MAFB, MAFF, MAFK, MAGED1, MAGI2, MAGI2-AS3, MAGIX, MAK16, MALAT1, MALSU1, MALT1, MAMSTR,
MAN1A1, MAN1B1, MAN1C1, MAN2A2, MAN2C1, MANBAL, MANEA-DT, MANF, MANSC1, MAP1A, MAP1LC3B, MAP2K2, MAP2K5, MAP2K5-DT, MAP3K12, MAP3K13, MAP3K21, MAP3K4, MAP3K4-AS1, MAP3K8, MAP3K9, MAP3K9-DT, MAP4K3, MAP4K4, MAP4K5,
MAP6D1, MAP7-AS1, MAPDA, MAPK1, MAPK10, MAPK11, MAPK13, MAPK3, MAPK4, MAPK8, MAPK8IP1, MAPK8IP2, MAPRE2, MAPT, MAPT-IT1, MARCHF10, MARCHF5, MARCHF8, MARCKSL1, MARF1, MARK1, MARK2, MARK3, MARVELD1, MAST2,
MAT2A, MATCAP1, MATCAP2, MATN1, MATN1-AS1, MAX, MAZ, MBD1, MBD2, MBD3L1, MBD4, MBIP, MBLAC2, MBOAT2, MBOAT7, MBP, MCC, MCCC1, MCFD2, MCIDAS, MCM10, MCM3AP, MCM3AP-AS1, MCM4, MCM9,
MCMBP, MCOLN2, MCOLN3, MCPH1-DT, MCRS1, MDC1, MDFIC, MDGA1, MDM2, MDM4, ME1, ME2, MECR, MED12L, MED16, MED20, MED26, MED28, MED28-DT, MED30, MED8, MEF2A, MEF2C, MEF2C-AS1, MEF2D,
MEGF6, MEIG1, MEIS3, MELK, MEPCE, MERTK, MET, METAP1, Metazoa_SRP, METTL14, METTL14-DT, METTL15, METTL25B, METTL2B, METTL6, METTL9, MEX3C, MFAP4, MFF, MFF-DT, MFSD12, MGAT4A, MGAT5B, MGST1, MHENCR,
MIA3, MIAT, MIB1, MIB2, MICAL1, MICALL2, MICOS13, MICU1, MICU3, MIDEAS, MIDN, MIEF2, MIER3, MILIP, MINDY1, MINDY2, MINDY2-DT, MIPEP, MIPOL1, MIR124-1HG, MIR124-3, MIR1258, MIR1302-3, MIR1470, MIR150,
MIR191, MIR1915, MIR1915HG, MIR193A, MIR193BHG, MIR2113HG, MIR23A, MIR27A, MIR3188, MIR3190, MIR3197, MIR31HG, MIR320A, MIR338, MIR34B, MIR34C, MIR3613, MIR3651, MIR3659HG, MIR3678, MIR3912, MIR425, MIR4323, MIR4434, MIR4470,
MIR4479, MIR4487, MIR449C, MIR4500HG, MIR4512, MIR4513, MIR4521, MIR4522, MIR4634, MIR4638, MIR4665, MIR4710, MIR4716, MIR4733, MIR4733HG, MIR5188, MIR548AL, MIR5588, MIR638, MIR662, MIR6790, MIR6815, MIR6821, MIR6853, MIR759,
MIR762, MIR7845, MISFA, MITF, MKNK1, MKRN1, MLF2, MLLT10, MLLT3, MLST8, MLX, MLXIP, MMAB, MMACHC, MME, MMP11, MMP15, MMP2, MMP23B, MMP24OS, MMP25, MMS22L, MMUT, MNAT1, MNS1,
MNT, MNX1, MOB1B, MOB4, MOCOS, MOCS2, MOCS2-DT, MON1A, MON1B, MON2, MORC3, MORN1, MOSPD2, MOV10L1, MPC2, MPG, MPHOSPH6, MPHOSPH9, MPND, MPP1, MPPED2, MPRIP, MPST, MRAP2, MRGBP,
MRM1, MRM3, MROH1, MRPL10, MRPL14, MRPL19, MRPL20, MRPL22, MRPL24, MRPL28, MRPL33, MRPL34, MRPL38, MRPL39, MRPL40, MRPL41, MRPL43, MRPL51, MRPL57, MRPL9, MRPS23, MRPS27, MRPS28, MRPS30, MRPS30-DT,
MRPS31, MRPS34, MRPS35, MRRF, MRTFB, MRTO4, MSANTD2, MSANTD2-AS1, MSH6, MSI1, MSL2, MSMO1, MSRA, MSRB1, MSRB3, MSX1, MT1F, MTA1, MTA1-DT, MTARC2, MTCL1, MTCL3, MTCP1, MTERF1, MTERF2,
MTF1, MTFMT, MTFR1L, MTFR2, MTHFD1L, MTHFD2L, MTHFR, MTIF2, MTMR1, MTMR10, MTMR11, MTMR14, MTMR2, MTMR4, MTMR7, MTMR8, MTMR9, MTMR9LP, MTNAP1, MTOR, MTR, MTRES1, MTRF1L, MTRFR, MTRR,
MTTP, MTUS2, MTX1, MTX2, MUL1, MUS81, MVD, MVK, MXD3, MXD4, MXI1, MXRA7, MYBL1, MYCBP, MYCBP2-AS1, MYCL, MYH10, MYH9, MYH9-DT, MYL12A, MYL5, MYLIP, MYLK, MYNN, MYO15B,
MYO18A, MYO1B, MYO1B-AS1, MYO1C, MYO5B, MYO5C, MYO6, MYO9B, MYPOP, MYRIP, MYZAP, MZT1, MZT2B, N4BP2, NAA10, NAA16, NAA20, NAA30, NAA35, NAA60, NAALAD2, NABP2, NACA, NACAD, NACC2,
NADK2, NAF1, NAGA, NAGK, NAGLU, NAGPA, NAIF1, NAMPT, NAMPT-AS1, NANOS1, NANOS3, NAP1L1, NAP1L4, NAPA, NAPEPLD, NAPG, NAPRT, NARF, NARF-AS2, NARS2, NAT9, NAV2, NAXD, NBEA, NBEAL2,
NBPF11, NBPF12, NBPF25P, NBPF3, NBR1, NCAM1, NCAM1-AS2, NCAPD2, NCAPD3, NCAPG2, NCAPH2, NCEH1, NCOA1, NCOA2, NCOA4, NCOR2, NDC1, NDE1, NDEL1, NDFIP1, NDFIP2, NDFIP2-AS1, NDOR1, NDRG1, NDRG4,
NDUFA10, NDUFA6, NDUFA6-DT, NDUFAF1, NDUFAF3, NDUFAF4, NDUFB11, NDUFB2, NDUFB2-AS1, NDUFB3, NDUFC1, NDUFS1, NDUFS2, NDUFS3, NDUFS7, NDUFV2, NDUFV2-AS1, NEAT1, NEBL, NECTIN2, NEDD4L, NEFH, NEFL, NEIL2, NEK10,
NEK7, NEK8, NEK9, NELFA, NELFCD, NELL1, NEMF, NEMP1, NEMP2, NEMP2-DT, NEPRO-AS1, NES, NEU1, NEU3, NEUID, NEURL2, NEURL4, NEUROG1, NEUROG2, NF1, NF2, NFAT5, NFATC2IP, NFATC4, NFIA,
NFIC, NFKB1, NFKB2, NFKBIA, NFKBIB, NFKBIE, NFKBIL1, NFRKB, NFYC, NGEF, NGLY1, NHLRC2, NHLRC3, NHP2, NHSL3, NIBAN1, NICN1, NICOL1, NIM1K, NIN, NIPA1, NIPAL1, NIPAL2, NIPAL3, NKAIN2,
NKAPD1, NKD1, NKD2, NKX2-1, NLGN1, NLGN2, NLN, NLRP1, NMD3, NME2, NME4, NME7, NME9, NMRAL1, NMT1, NMUR1, NNT, NOB1, NOC3L, NOC4L, NOG, NOL11, NOL12, NOL4L, NOL7,
NOLC1, NOP10, NOP14, NOP16, NOP2, NOP56, NOPCHAP1, NOSIP, NOVA1, NOVA1-DT, NOXA1, NPAS1, NPAS3, NPC1, NPC2, NPIPB2, NPM1, NPM3, NPPB, NPPC, NPR3, NPTX1, NPY, NPY2R, NR1D2,
NR1H2, NR1H3, NR2E1, NR2F1, NR2F6, NR3C2, NR4A1, NR4A2, NRAS, NRAV, NRBP1, NRBP2, NRCAM, NRF1, NRG2, NRG4, NRN1, NRP2, NRSN2, NRXN2, NRXN3, NSD1, NSD2, NSD3, NSG1,
NSL1, NSMCE1, NSMCE1-DT, NSMCE2, NSMCE4A, NSMF, NSUN2, NSUN6, NT5DC3, NTAN1, NTAQ1, NTMT1, NTN4, NTNG1, NTPCR, NUB1, NUBPL, NUCKS1, NUCLEOLIN, NUDCD2, NUDT11, NUDT14, NUDT18, NUDT19, NUDT3,
NUDT4, NUDT8, NUDT9, NUMBL, NUP133, NUP155, NUP188, NUP214, NUP37, NUP50, NUP50-DT, NUP54, NUP62, NUP85, NUS1, NUTM1, NVL, NXN, NXNL2, NXPE3, NXPH1, NXPH2, NYAP1, OAF, OAT,
OAZ1, OAZ2, OAZ3, OBSL1, OCEL1, ODAD1, ODAD3, ODR4, OGDH, OGFRL1, OGT, OIP5-AS1, OLIG1, ONECUT2, OPHN1, OPTN, ORAI1, ORAI2, ORC2, ORMDL1, ORMDL2, ORMDL3, OSBP2, OSBPL11, OSBPL1A,
OSBPL3, OSBPL9, OSCP1, OSGIN1, OSMR, OSTC, OSTM1, OTUD1, OTUD3, OTUD4, OTUD7A, OTULIN, OTULIN-DT, OTULINL, OVOL2, OXCT1, OXGR1, OXLD1, OXR1, OXSR1, P2RX2, P3H1, P3H2-AS1, P3H3, P3H4,
P4HB, P4HTM, PA2G4, PAAF1, PABPC1, PABPC1L, PABPN1, PACRG, PACRGL, PACS2, PAFAH1B1, PAIP1, PAIP2B, PAK1, PAK2, PAK4, PALLD, PALM2, PALM2AKAP2, PALS1, PALS2, PAM, PAM16, PAMR1, PAN2
